# TUBB4B-related ciliopathy

Organism: Homo sapiens
Source: GenCC gene-disease validity submissions

Genes (1):
- TUBB4B (tubulin beta 4B class IVb): definitive (autosomal dominant, ClinGen) PMID:23715323 PMID:29198720; strong (autosomal dominant, PanelApp Australia) PMID:29198720 PMID:35240325

Identifier: MONDO:1060115
